Organism: Mus musculus
Source: RegNetwork

Targets (11):
Hoxa2, Cited4, Zfp42, Rpgrip1l, Tcf3, Traf1, Lrrk2, Ssbp4, Ewsr1, Ssbp3, Pou5f1

Regulator: Rai14 (retinoic acid induced 14)
